# nucleotide-excision repair, preincision complex assembly

Organism: Bos taurus
Source: Gene Ontology annotations
Aspect: biological process
Evidence codes: IBA biological aspect of ancestor

The aggregation, arrangement and bonding together of proteins on DNA to form the multiprotein complex involved in damage recognition, DNA helix unwinding, and endonucleolytic cleavage at the site of DNA damage. This assembly occurs before the phosphodiester backbone of the damaged strand is cleaved 3' and 5' of the site of DNA damage.

Genes annotated directly (1):
- GTF2H5 (general transcription factor IIH subunit 5): involved in, IBA

Identifier: GO:0006294
Synonyms: nucleotide-excision repair, preincision complex formation
Parent terms: is a protein-DNA complex assembly; part of nucleotide-excision repair
